Organism: Homo sapiens
Source: ChEA3 tissue library, innate immunity
Content: genes co-expressed with the factor in samples of this tissue

Co-expressed genes (300):
RFX3, LRRC4C, TMEM47, MPDZ, TENM3, FZD3, PPP1R9A, FAT3, FIGN, ADGRL2, DACH1, GLI3, ZNF608, PREX2, ZIC3, MYEF2, NBEA, GRIA3, ERBB4, ABI2, EFNB2, COL4A5, MAGI1, WNT3, TOX3,
MID1, SCN3A, MAP6, MYH10, DZIP1, SCRN1, TJP1, TRIM2, WNK3, ASXL3, ENAH, SOX9, ADGRB3, ZNF532, FNBP1L, SGCB, CTNND2, PAX3, RUFY3, MAGI3, PFN2, ST8SIA1, VGLL3, KIAA1549, AFDN,
MAP2, NOS1AP, PCDHA6, GRIA4, ROBO1, STOX2, KIF1B, LRP6, ZNF536, LIFR, POU3F4, ANKRD50, PYGO1, PGAP1, TMEFF1, VANGL2, TMEM178B, DCC, KIAA1549L, RELN, ZNF711, PNMA2, PCDH7, CSRNP3, KIF21A,
PCYT1B, PDE3A, PCDHB2, NTRK2, PARD3B, CRISPLD1, LRP2, ZIC1, MAPK10, MAP1B, MMP16, RP3-403A15.5, CDH2, RCN1, TENM2, RCN2, PEG3, FLRT3, NCKAP1, CACHD1, MN1, ADGRL3, CRB2, ANK2, LRCH2,
CDO1, NOVA2, PTPN21, POU3F2, PCDHB10, ROBO2, CLVS2, MBOAT2, CXADR, JAM2, AKT3, SDK1, SPTBN1, KIF3A, SOX11, PPFIA2, FAT4, TMEM200C, EPB41L4B, EPHA5, NMNAT2, MEGF10, ZIC5, RUNX1T1, SYT11,
DLG5, ELMOD1, DCX, GPM6B, AKAP6, THSD7A, NFIA, APP, ARL10, SMARCA1, DDAH1, SEMA6A, FAM171B, LRRN3, GAB1, GOLGA2P10, SLC35F1, PCDH17, CNTN4, GRIA1, ZIC4, MCC, GPR161, COL11A1, PCDH10,
RBFOX2, YES1, NEO1, DPP10, KIF5C, KIF5A, CCDC102B, RFX4, PDZRN3, ELAVL2, FIBIN, FSTL5, ARK2C, QKI, AUTS2, PPP1R3C, PRICKLE2, TTC3, CADM3, CACNA2D1, PLXNA2, ARHGAP21, PTPRD, PCDHGB7, DCLK1,
NINL, YAP1, IRS1, NRG3, CASK, WASF3, CXXC4, IGFBPL1, PCDHGB6, LRRC7, PLCH1, PAM, PDE1C, TAGLN3, SRGAP3, NCAM2, LRP4, ABAT, SCHIP1, POU3F3, MAGI2, FAM171A1, UNC5D, RFTN2, ITSN1,
CNN3, DCLK2, PAK3, MEX3A, SOX1, KIF1A, CNTN2, CASD1, TENM1, DENND2A, WWTR1, NOL4, FBXO11, ZFYVE9, SOX4, CADPS, DYNC1LI2, WNT7A, ADCY1, ST8SIA2, SEPTIN3, BSN, SERTAD4, PODXL, SLAIN1,
DLG2, TMEM132C, NOVA1, LRATD1, TCAF1, GRID2, RAB6B, EBF2, KAZN, PCDHB5, SYT1, FGF11, CNTNAP2, PTPRF, PTPRZ1, NEUROG2, PABPC5, GOLGA6L9, PCDH15, ENOX1, TFAP2B, EML5, CHL1, CDC42BPA, KIAA0408,
GPC2, RCOR2, NAP1L1, CNTN1, LAMA2, ID4, EDNRB, NR3C2, CBX1, FKBP9, NRCAM, SEPTIN11, NLGN1, BICD1, DAB1, DBN1, CAP2, TMEFF2, FHOD3, ARHGEF25, PON2, SLC16A14, NFIB, SNCAIP, TRPC1,
CADM2, TMTC2, PNMA8A, EGLN1, GPRASP1, SNAP91, PTPRG, MSL1, RAB3C, LRRTM2, KALRN, CELSR2, NAP1L3, MORN4, IGDCC4, MAP9, TSPAN6, TNIK, CPLX2, ZEB1, TSPAN5, HMGN1, GABRB3, AGAP1, FRRS1L

Transcription factor: ZFHX4 (zinc finger homeobox 4)
